fluid transport
Xenopus tropicalis, Gene Ontology annotations

The directed movement of substances that are in liquid form in normal living conditions into, out of or within a cell, or between cells, by means of some agent such as a transporter or pore.

Identifier: GO:0042044
Parent terms: is a transport
Child terms with annotated genes: water transport (20)
Aspect: biological process
Evidence codes: IEA electronic annotation

Genes annotated directly (1):
- slc4a11 (solute carrier family 4 member 11): acts upstream of or within, IEA

Further genes annotated to more specific terms (20):
aqp2l, aqp2, aqp3, aqp7, aqp8, LOC100489930, aqp9, has2, aqp1, LOC100491830, mip, aqp5, XB5993457, upk3a, aqp10, LOC100497434, cftr, LOC100487834, aqp4, LOC101733960
